Organism: Homo sapiens
Source: DisGeNET, all sources
Class: Disease or Syndrome

Score 0.1 to 0.3 (2):
- HBB (hemoglobin subunit beta)
- HBG2 (hemoglobin subunit gamma 2)

Score below 0.1, mostly text-mined (73):
- G6PD (glucose-6-phosphate dehydrogenase)
- ALK (ALK receptor tyrosine kinase)
- ABO (ABO, alpha 1-3-N-acetylgalactosaminyltransferase and alpha 1-3-galactosyltransferase)
- HBA2 (hemoglobin subunit alpha 2)
- F5 (coagulation factor V)
- HBA1 (hemoglobin subunit alpha 1)
- HP (haptoglobin)
- VCL (vinculin)
- CSF3 (colony stimulating factor 3)
- F2 (coagulation factor II, thrombin)
- HBG1 (hemoglobin subunit gamma 1)
- IL10 (interleukin 10)
- MTHFR (methylenetetrahydrofolate reductase)
- NOS2 (nitric oxide synthase 2)
- TPM3 (tropomyosin 3)
- HBFQTL2 (hereditary persistence of fetal hemoglobin, heterocellular)
- APOL1 (apolipoprotein L1)
- RN7SL263P (RNA, 7SL, cytoplasmic 263, pseudogene)
- ACTB (actin beta)
- ACTN3 (actinin alpha 3)
- AMPD1 (adenosine monophosphate deaminase 1)
- ANXA7 (annexin A7)
- APOE (apolipoprotein E)
- FAS (Fas cell surface death receptor)
- CAT (catalase)
- FLVCR2 (FLVCR choline and putative heme transporter 2)
- CD34 (CD34 molecule)
- CD36 (CD36 molecule (CD36 blood group))
- CKM (creatine kinase, M-type)
- ACE (angiotensin I converting enzyme)
- EPO (erythropoietin)
- FCGR2A (Fc gamma receptor IIa)
- FCGR2B (Fc gamma receptor IIb)
- HBD (hemoglobin subunit delta)
- HBZ (hemoglobin subunit zeta)
- HFE (homeostatic iron regulator)
- HSPA1B (heat shock protein family A (Hsp70) member 1B)
- IGHG3 (immunoglobulin heavy constant gamma 3 (G3m marker))
- IL6 (interleukin 6)
- CXCL8 (C-X-C motif chemokine ligand 8)
- IL17A (interleukin 17A)
- LSAMP (limbic system associated membrane protein)
- MEFV (MEFV innate immunity regulator, pyrin)
- KITLG (KIT ligand)
- MPO (myeloperoxidase)
- MYB (MYB proto-oncogene, transcription factor)
- MYH9 (myosin heavy chain 9)
- MYLK (myosin light chain kinase)
- SERPINE1 (serpin family E member 1)
- PSMA5 (proteasome 20S subunit alpha 5)
- PTH (parathyroid hormone)
- SCD (stearoyl-CoA desaturase)
- SCN2A (sodium voltage-gated channel alpha subunit 2)
- SCT (secretin)
- SLC16A1 (solute carrier family 16 member 1)
- SMARCB1 (SWI/SNF related BAF chromatin remodeling complex subunit B1)
- STRN (striatin)
- TERT (telomerase reverse transcriptase)
- TNF (tumor necrosis factor)
- VCAM1 (vascular cell adhesion molecule 1)
- FCGR2C (Fc gamma receptor IIc (gene/pseudogene))
- AP5Z1 (adaptor related protein complex 5 subunit zeta 1)
- TAB1 (TGF-beta activated kinase 1 (MAP3K7) binding protein 1)
- HBS1L (HBS1 like translational GTPase)
- LAMP3 (lysosome associated membrane protein 3)
- EML4 (EMAP like 4)
- IL17RD (interleukin 17 receptor D)
- ADI1 (acireductone dioxygenase 1)
- HAMP (hepcidin antimicrobial peptide)
- ATAD1 (ATPase family AAA domain containing 1)
- KRT90P (keratin 90, pseudogene)
- IL17RE (interleukin 17 receptor E)
- OR10A4 (olfactory receptor family 10 subfamily A member 4)

Disease: Sickle Cell Trait
UMLS: C0037054
